increased brown fat cell size
Mus musculus, Mouse Genome Informatics, Mammalian Phenotype annotations of single-gene genotypes

increase in the size of fat cells from the thermogenic form of adipose tissue

Identifier: MP:0009119
Synonyms: brown adipocyte hypertrophy; brown fat cell hypertrophy; brown lipocyte hypertrophy; increased brown adipocyte size; increased brown lipocyte size
Parent terms: is a increased fat cell size; is a abnormal brown fat cell size

Genes whose perturbation gives this phenotype (2):
- Mir485 (microRNA 485): Mir485<em1Ycao>/Mir485<em1Ycao> PMID:36161914
- Pparg (peroxisome proliferator activated receptor gamma): Pparg<tm2(tTA)Yba>/Pparg<+> PMID:17921248; Pparg<tm3(tTA)Yba>/Pparg<+> PMID:17921248
